Organism: Homo sapiens
Source: DSigDB
Evidence: text mining of abstracts

Genes named with it (8):
- GBE1 (1,4-alpha-glucan branching enzyme 1): PMID 20156842, 23121513, 24767030, 21508184, 22312295, 24053831
- ISCA2 (iron-sulfur cluster assembly 2): PMID 23846875, 23952574, 24642810, 22193705, 24098685
- ATP8A2 (ATPase phospholipid transporting 8A2): PMID 23770269, 23849121, 21803894, 24487544, 22121198
- ISCA1 (iron-sulfur cluster assembly 1): PMID 23952574, 21551159, 24642810, 23217057, 22193705, 24098685
- DSC2 (desmocollin 2): PMID 20438750, 24751022, 24751006, 24054228, 24360894, 22909423
- INS (insulin): PMID 19175452, 21736804, 23772830, 21152049, 21342605
- AMY2A (amylase alpha 2A): PMID 20561968, 20038101, 20083134, 21490699, 21490699, 20205452
- PYGB (glycogen phosphorylase B): PMID 20045390, 21984651, 21704067, 22414443, 24950021

Compound: AMYLOPECTIN
